microRNA set: positive regulation of gluconeogenesis (GO:0045722)
Species: Mus musculus
Database: miEAA, GO Annotations mature

microRNAs (2):
- mmu-miR-103-3p
- mmu-miR-107-3p
